Organism: Homo sapiens
Source: Harmonizome dataset Rummagene Transcription Factor Associations 2026
Set type: transcription factor
Association: gene-transcription factor associations from automated text-mining of biomedical literature
Measurement: association by text-mining

Genes (27):
ABCA12, ALOX12B, BEGAIN, CD109, CFAP46, CKLF, COLGALT2, DEFA5, DLEU7, FLG, GBP4, GFI1, GJB6, GPR82, H3C8, HSD17B1, IGFL1, KLRC1, PLCXD3, PRSS21, RAB27B, S100A12, SLC25A48, SULT1C3, TFAP2A,
TGM1, VSTM5

Gene set: PMC12867126-NIHMS2139346-supplement-Supplementary_Table_S1.pdf-46-ZNF410_ZNF410
Study: PMC12867126
